Organism: Mus musculus
Source: miEAA, GO Annotations indirect mature

microRNAs (16):
mmu-let-7b-5p, mmu-miR-148a-3p, mmu-miR-148b-3p, mmu-miR-149-5p, mmu-miR-152-3p, mmu-miR-1927, mmu-miR-1933-3p, mmu-miR-1960, mmu-miR-345-3p, mmu-miR-3473c, mmu-miR-3473d, mmu-miR-450b-3p, mmu-miR-615-5p, mmu-miR-674-5p, mmu-miR-7a-5p, mmu-miR-7b-5p

microRNA set: internode region of axon (GO:0033269)
